Organism: Macaca mulatta
Source: Gene Ontology annotations
Aspect: molecular function
Evidence codes: IBA biological aspect of ancestor; IEA electronic annotation

Genes annotated directly (1):
- PGGHG: enables, IBA; IEA

GO term: protein-glucosylgalactosylhydroxylysine glucosidase activity
Catalysis of the reaction: H2O + protein alpha-D-glucosyl-1,2-beta-D-galactosyl-L-hydroxylysine = protein beta-D-galactosyl-L-hydroxylysine + beta-D-glucose. The enzyme specifically hydrolyzes glucose from alpha-D-glucosyl- (1->2)-beta-D-galactosyl disaccharide units that are linked to hydroxylysine residues of collagen and collagen-like proteins.
Identifier: GO:0047402
Parent terms: is a glucosidase activity; is a catalytic activity, acting on a protein
